phosphoenolpyruvate transmembrane transporter activity
Bos taurus, Gene Ontology annotations

Enables the transfer of a phosphoenolpyruvate from one side of a membrane to the other.

Identifier: GO:0089721
Parent terms: is a monocarboxylic acid transmembrane transporter activity; is a organophosphate ester transmembrane transporter activity
Aspect: molecular function
Evidence codes: ISS sequence or structural similarity

Genes annotated directly (1):
- SLC25A35 (solute carrier family 25 member 35): enables, ISS
